microRNA set: TRIM66
Species: Homo sapiens
Database: miEAA, NPInter mature

microRNAs (1):
- hsa-miR-2276-3p
